Organism: Homo sapiens
Source: Rat Genome Database disease ontology annotations
Evidence codes: EXP inferred from experiment; IAGP association of genotype and phenotype

Genes annotated directly (2):
- MASP1 (MBL associated serine protease 1): EXP from CTD PMID:21258343; IAGP from ClinVar; IAGP from OMIM; 4 more
- COLEC11 (collectin subfamily member 11): EXP from CTD PMID:21258343

Disease: 3MC syndrome 1
A 3MC syndrome that has material basis in autosomal recessive inheritance of homozygous mutation in the mannan binding lectin serine peptidase 1 gene (MASP1) on chromosome 3q27.
Identifier: DOID:0060575
Synonyms: 3MC1; craniosynostosis with lid anomalies; MASP1-RELATED CONDITION; MASP1-RELATED DISORDERS; Michels syndrome; oculopalatoskeletal syndrome
Parent terms: is a 3MC syndrome; is a craniosynostosis; is a Eye Abnormalities
